Disease: immunodeficiency 129
Species: Xenopus tropicalis
Database: Alliance of Genome Resources disease annotations
Description: A T cell deficiency that is characterized by recurrent bacterial, viral, and fungal infections beginning in the first or second decades of life and that has material basis in homozygous mutation in the RHOH gene on chromosome 4p14.
Identifier: DOID:0061094
Synonyms: epidermodysplasia verruciformis 4; epidermodysplasia verruciformis, susceptibility to, 4; EV4; IMD129
Parent terms: is a T cell deficiency; is a epidermodysplasia verruciformis
Evidence codes: IEA electronic annotation

Associated genes (1):
- rhoh (ras homolog family member H): implicated via orthology, IEA based on RHOH (Hsa)
